Organism: Mus musculus
Source: miEAA, GO Annotations indirect mature

microRNAs (21):
- mmu-miR-1195
- mmu-miR-1199-5p
- mmu-miR-1946a
- mmu-miR-297b-3p
- mmu-miR-298-5p
- mmu-miR-3089-5p
- mmu-miR-363-5p
- mmu-miR-466a-3p
- mmu-miR-466d-3p
- mmu-miR-466e-3p
- mmu-miR-466f-3p
- mmu-miR-466n-3p
- mmu-miR-467f
- mmu-miR-467g
- mmu-miR-5098
- mmu-miR-511-3p
- mmu-miR-5135
- mmu-miR-546
- mmu-miR-669m-3p
- mmu-miR-709
- mmu-miR-876-5p

microRNA set: uridine transport (GO:0015862)
